Organism: Homo sapiens
Source: Harmonizome dataset GAD Gene-Disease Associations
Set type: disease
Association: gene-disease associations curated from genetic association studies
Measurement: genetic association by data aggregation from genome-wide association and other genetic association studies

Genes (80):
GFRA2 MTHFD1L ABCA1 OSBPL10 DAB1 ERBB4 NECTIN2 NHSL1 SLC4A1AP PITPNC1 DBT RBFOX1 PIEZO2 DISC1 CD2AP MGST3 CD33 APOE DCHS2 DNAH11 RYR2 SLC71A1 RORA FYB2 VPS13B
UTS2B CNTNAP2 ZNF292 GALNT17 DIP2C CUBN ABCA7 DIAPH3 F13A1 SLC44A5 TENM4 NPAS3 NDP STK11 SLC28A1 APOC1 ZNF320 MPP7 PAK2 AEN STK24 ENSAP3 PCDH11X ANK1 CADPS
CYP7B1 CCDC134 CLVS1 DGKH NME9 ARHGAP18 NCAM1 TRMT13 VSNL1 BRMS1L COL22A1 NCR2 FARP1 FBLN2 CR1 RTN1 CLU TOMM40 GRIN2B EML1 SLC35A3 ATXN1 GAB2 LRRC39 BIN1
MS4A6A ST3GAL1 ADCY8 NEDD9 POLN

Set: alzheimer disease
A tauopathy that results in progressive memory loss, impaired thinking, disorientation, and changes in personality and mood starting and leads in advanced cases to a profound decline in cognitive and physical functioning and is marked histologically by the degeneration of brain neurons especially in the cerebral cortex and by the presence of neurofibrillary tangles and plaques containing beta-amyloid. It is characterized by memory lapses, confusion, emotional instability and progressive loss of mental ability. (Human Disease Ontology, DOID_10652)
